# GPC1

Organism: Homo sapiens
Source: Enrichr library BioPlex 2017
Set type: proteins that physically interact with the named protein or belong to its complex
Resource: http://bioplex.hms.harvard.edu/

Genes (13):
ATP2B4, CAMKV, FANCE, FGF1, GPR183, HADHB, ODAPH, SEC11A, SPCS2, TMEM214, TMEM245, USP3, XYLT2
